# Decreased Soleus Weight MP:0009426

Organism: Mus musculus
Source: Enrichr library MGI Mammalian Phenotype Level 4 2024
Set type: genes associated with a phenotype
Resource: http://www.informatics.jax.org/

Genes (9):
- Apobec2 (apolipoprotein B mRNA editing enzyme, catalytic polypeptide 2)
- Col13a1 (collagen, type XIII, alpha 1)
- Ifrd1 (interferon-related developmental regulator 1)
- Nfatc3 (nuclear factor of activated T cells, cytoplasmic, calcineurin dependent 3)
- Ppargc1a (peroxisome proliferative activated receptor, gamma, coactivator 1 alpha)
- Sacs (sacsin)
- Selenon (selenoprotein N)
- Ttn (titin)
- Zfp106 (zinc finger protein 106)
